Set: Arginine N-methyltransferase Activity (GO:0016273)
Species: Homo sapiens
Database: Enrichr library GO Molecular Function 2026
Set type: genes annotated to a Gene Ontology molecular function
Resource: http://www.geneontology.org/

Genes (10):
- CARM1 (coactivator associated arginine methyltransferase 1)
- FBXO11 (F-box protein 11)
- PRMT1 (protein arginine methyltransferase 1)
- PRMT2 (protein arginine methyltransferase 2)
- PRMT3 (protein arginine methyltransferase 3)
- PRMT5 (protein arginine methyltransferase 5)
- PRMT6 (protein arginine methyltransferase 6)
- PRMT7 (protein arginine methyltransferase 7)
- PRMT8 (protein arginine methyltransferase 8)
- PRMT9 (protein arginine methyltransferase 9)
